Disease: Cowden syndrome 1
Species: Rattus norvegicus
Database: Alliance of Genome Resources disease annotations
Description: A Cowden syndrome that is characterized by macrocephaly, multiple noncancerous tumors and hamartomas, and dark freckles on the penis, and has material basis in heterozygous germline mutation in the PTEN gene on chromosome 10q23.
Identifier: DOID:0050657
Synonyms: BZS; CS; CWS1; macrocephaly, multiple lipomas and hemangiomata; macrocephaly, pseudopapilledema and multiple hemangiomas; macrocephaly, pseudopapilledema, and multiple hemangiomata
Parent terms: is a autosomal dominant disease; is a hemangioma; is a Cowden syndrome; is a Multiple Primary Neoplasms; is a Macrocephaly; is a Hereditary Neoplastic Syndromes
Evidence codes: IEA electronic annotation

Associated genes (1):
- Pten (phosphatase and tensin homolog): marker via orthology, IEA based on PTEN (Hsa) | implicated via orthology, IEA based on PTEN (Hsa); IEA based on PTEN (Hsa), Pten (Mmu)
